Phenotype: decreased lipoprotein lipase activity
Species: Mus musculus
Database: Mouse Genome Informatics, Mammalian Phenotype annotations of single-gene genotypes
Description: reduced ability to catalyze the reaction: triacylglycerol + H2O = diacylglycerol + a carboxylate
Identifier: MP:0011579
Synonyms: decreased clearing factor lipase activity; decreased diacylglycerol hydrolase activity; decreased diacylglycerol lipase activity; decreased diglyceride lipase activity; decreased lipemia-clearing factor; decreased postheparin esterase activity
Parent terms: is a abnormal lipoprotein lipase activity; is a decreased triglyceride lipase activity

Genes whose perturbation gives this phenotype (4):
- Abhd12 (abhydrolase domain containing 12): Abhd12<tm1Crv>/Abhd12<tm1Crv> PMID:23297193
- Cebpb (CCAAT/enhancer binding protein beta): Cebpb<tm1Vpo>/Cebpb<tm1Vpo> PMID:15762841
- Lmf1 (lipase maturation factor 1): Lmf1<cld>/Lmf1<cld> PMID:6857276; Lmf1<cld>/Lmf1<cld> PMID:3972797; Lmf1<Gt(OST195742)Lex>/Lmf1<Gt(OST195742)Lex> PMID:25302068
- Lpin1 (lipin 1): Lpin1<fld>/Lpin1<fld> PMID:2050689
